Gene set: positive regulation of cellular process (GO:0048522)
Species: Caenorhabditis elegans
Database: WormEnrichr library GO Biological Process AutoRIF
Set type: genes linked to the term through PubMed papers that mention both

Genes (33):
- swsn-4 (SWI/SNF chromatin remodeling complex core catalytic subunit swsn-4)
- lin-29 (C2H2-type domain-containing protein;Zinc finger transcription factor lin-29)
- hsp-6 (Heat shock protein hsp-6)
- clec-60 (VWFA domain-containing protein)
- dsh-2 (DiSHevelled related)
- let-23 (Receptor tyrosine-protein kinase let-23;receptor protein-tyrosine kinase)
- daf-5 (Ski protein homolog)
- ced-9 (Apoptosis regulator ced-9)
- unc-5 (Netrin receptor unc-5)
- unc-38 (Acetylcholine receptor subunit alpha-type unc-38)
- daf-16 (Forkhead box protein O)
- sma-6 (Serine/threonine-protein kinase receptor sma-6)
- sys-1 (Beta-catenin homolog sys-1)
- daf-4 (Cell surface receptor daf-4;Serine/threonine-protein kinase receptor;receptor protein serine/threonine kinase)
- hsp-4 (Endoplasmic reticulum chaperone BiP homolog;Heat shock 70 kDa protein D)
- lin-3 (EGF-like domain-containing protein;Protein lin-3)
- glp-1 (glp-1/Notch intracellular domain)
- mig-5 (Segment polarity protein dishevelled homolog mig-5)
- dre-1 (F-box domain-containing protein;F-box protein dre-1)
- cpr-1 (Gut-specific cysteine proteinase)
- ced-3 (Cell death protein 3 subunit p17)
- daf-3 (Smad protein daf-3)
- arf-6 (ADP-ribosylation factor 6)
- blmp-1 (B lymphocyte-induced maturation protein 1 homolog)
- sek-1 (Dual specificity mitogen-activated protein kinase kinase sek-1)
- egl-1 (Programmed cell death activator egl-1)
- wee-1.3 (Membrane-associated tyrosine- and threonine-specific cdc2-inhibitory kinase wee-1.3)
- zyg-1 (putative serine/threonine-protein kinase zyg-1)
- wrm-1 (Armadillo repeat-containing protein wrm-1)
- fpn-1.1 (Solute carrier family 40 member)
- daf-12 (Nuclear hormone receptor HR3;Nuclear hormone receptor family member daf-12)
- apr-1 (Adenomatous polyposis coli protein;Adenomatous polyposis coli protein-related protein 1)
- ced-4 (Cell death protein 4)
